Organism: Homo sapiens
Source: miEAA, GO Annotations indirect mature

microRNAs (94):
hsa-let-7e-5p, hsa-let-7i-5p, hsa-miR-1-3p, hsa-miR-10a-3p, hsa-miR-1273h-5p, hsa-miR-1277-5p, hsa-miR-128-3p, hsa-miR-129-5p, hsa-miR-1305, hsa-miR-130b-3p, hsa-miR-130b-5p, hsa-miR-133a-3p, hsa-miR-149-3p, hsa-miR-18b-5p, hsa-miR-190a-3p, hsa-miR-190a-5p, hsa-miR-190b-5p, hsa-miR-199a-3p, hsa-miR-211-3p, hsa-miR-214-5p, hsa-miR-223-5p, hsa-miR-24-3p, hsa-miR-26a-5p, hsa-miR-26b-5p, hsa-miR-27a-3p,
hsa-miR-28-5p, hsa-miR-297, hsa-miR-299-3p, hsa-miR-29a-3p, hsa-miR-302a-5p, hsa-miR-3065-5p, hsa-miR-30b-3p, hsa-miR-30c-1-3p, hsa-miR-30c-2-3p, hsa-miR-3122, hsa-miR-3197, hsa-miR-3689a-3p, hsa-miR-3689b-3p, hsa-miR-3689c, hsa-miR-3689d, hsa-miR-377-5p, hsa-miR-3913-5p, hsa-miR-3929, hsa-miR-421, hsa-miR-4273, hsa-miR-4284, hsa-miR-4478, hsa-miR-450a-1-3p, hsa-miR-455-3p, hsa-miR-4649-3p,
hsa-miR-4662a-3p, hsa-miR-4711-3p, hsa-miR-4728-5p, hsa-miR-4753-3p, hsa-miR-483-3p, hsa-miR-485-5p, hsa-miR-5011-5p, hsa-miR-505-3p, hsa-miR-539-5p, hsa-miR-567, hsa-miR-574-5p, hsa-miR-576-5p, hsa-miR-603, hsa-miR-6086, hsa-miR-6134, hsa-miR-6499-3p, hsa-miR-6513-5p, hsa-miR-6514-3p, hsa-miR-6516-5p, hsa-miR-665, hsa-miR-6739-3p, hsa-miR-6765-5p, hsa-miR-6771-3p, hsa-miR-6779-5p, hsa-miR-6780a-5p,
hsa-miR-6785-5p, hsa-miR-6788-5p, hsa-miR-6799-5p, hsa-miR-6811-3p, hsa-miR-6840-3p, hsa-miR-6847-3p, hsa-miR-6851-5p, hsa-miR-6867-5p, hsa-miR-6880-5p, hsa-miR-6883-5p, hsa-miR-6884-5p, hsa-miR-7106-5p, hsa-miR-7156-5p, hsa-miR-7159-5p, hsa-miR-7160-5p, hsa-miR-7847-3p, hsa-miR-7977, hsa-miR-887-5p, hsa-miR-98-5p

microRNA set: muscle hypertrophy (GO:0014896)
